Organism: Escherichia coli K-12
Source: Gene Ontology annotations
Aspect: molecular function
Evidence codes: IBA biological aspect of ancestor; IDA direct assay

Genes annotated directly (3):
- crp (DNA-binding transcriptional dual regulator CRP): enables, IDA PMID:20108983
- H-NS: enables, IBA
- stpA (DNA-binding transcriptional repressor StpA with RNA chaperone activity): enables, IBA

GO term: minor groove of adenine-thymine-rich DNA binding
Binding to a DNA structure formed by the minor groove of adenine-thymine-rich DNA regions. Examples of proteins having this function are AT-rich interaction domain (ARID)-containing proteins.
Identifier: GO:0003680
Synonyms: AT binding; AT DNA binding; AT-rich DNA binding
Parent terms: is a DNA secondary structure binding
